MRCKA
Homo sapiens, Harmonizome dataset Kinase Library Serine Threonine Kinome Atlas

CDC42 binding protein kinase alpha (DMPK-like). The protein encoded by this gene is a member of the Serine/Threonine protein kinase family. This kinase contains multiple functional domains. Its kinase domain is highly similar to that of the myotonic dystrophy protein kinase (DMPK). This kinase also contains a Rac interactive binding (CRIB) domain, and has been shown to bind CDC42. It may function as a CDC42 downstream effector mediating CDC42 induced peripheral actin formation, and promoting cytoskeletal reorganization. Multiple alternatively spliced transcript variants have been described, and the full-length nature of two of them has been reported. [provided by RefSeq, Jul 2008] (NCBI Entrez Gene Database, 8476)

Set type: kinase
Association: substrate-kinase associations from high-thorughput phosphoproteomics data
Measurement: protein phosphorylation by PSPA

Genes (100):
- CDKN1A (cyclin dependent kinase inhibitor 1A)
- SAP30L (SAP30 like)
- ZBTB44 (zinc finger and BTB domain containing 44)
- PPP1R1A (protein phosphatase 1 regulatory inhibitor subunit 1A)
- CRACDL (CRACD like)
- IER2 (immediate early response 2)
- LYST (lysosomal trafficking regulator)
- KIAA1671 (KIAA1671)
- EMSY (EMSY transcriptional repressor, BRCA2 interacting)
- HEATR3 (HEAT repeat containing 3)
- CTR9 (CTR9 component of Paf1/RNA polymerase II complex)
- NCOR1 (nuclear receptor corepressor 1)
- NCOR2 (nuclear receptor corepressor 2)
- KSR2 (kinase suppressor of ras 2)
- BRCA1 (BRCA1 DNA repair associated)
- PNKP (polynucleotide kinase 3'-phosphatase)
- MKI67 (marker of proliferation Ki-67)
- TRA2A (transformer 2 alpha homolog)
- PDE3A (phosphodiesterase 3A)
- SCAF1 (SR-related CTD associated factor 1)
- PLXNB1 (plexin B1)
- ARHGAP11A (Rho GTPase activating protein 11A)
- WNK1 (WNK lysine deficient protein kinase 1)
- HEXIM1 (HEXIM P-TEFb complex subunit 1)
- TOR4A (torsin family 4 member A)
- WDR81 (WD repeat domain 81)
- ESR2 (estrogen receptor 2)
- ESR1 (estrogen receptor 1)
- THOC5 (THO complex subunit 5)
- PBRM1 (polybromo 1)
- ZNF687 (zinc finger protein 687)
- RPS6 (ribosomal protein S6)
- APOBEC3B (apolipoprotein B mRNA editing enzyme catalytic subunit 3B)
- TBC1D30 (TBC1 domain family member 30)
- SF3B1 (splicing factor 3b subunit 1)
- CTDSPL2 (CTD small phosphatase like 2)
- CREBZF (CREB/ATF bZIP transcription factor)
- S1PR1 (sphingosine-1-phosphate receptor 1)
- DEPDC5 (DEP domain containing 5, GATOR1 subcomplex subunit)
- MYO3A (myosin IIIA)
- RACGAP1 (Rac GTPase activating protein 1)
- BAHD1 (bromo adjacent homology domain containing 1)
- TRPS1 (transcriptional repressor GATA binding 1)
- MVD (mevalonate diphosphate decarboxylase)
- SRSF2 (serine and arginine rich splicing factor 2)
- PIGB (phosphatidylinositol glycan anchor biosynthesis class B)
- ATR (ATR checkpoint kinase)
- MLPH (melanophilin)
- STAR (steroidogenic acute regulatory protein)
- SLC8B1 (solute carrier family 8 member B1)
- PYGO2 (pygopus family PHD finger 2)
- PRKD2 (protein kinase D2)
- PRKD3 (protein kinase D3)
- RARA (retinoic acid receptor alpha)
- TP53BP1 (tumor protein p53 binding protein 1)
- GRK7 (G protein-coupled receptor kinase 7)
- MAP3K11 (mitogen-activated protein kinase kinase kinase 11)
- RARG (retinoic acid receptor gamma)
- PREX1 (phosphatidylinositol-3,4,5-trisphosphate dependent Rac exchange factor 1)
- ZC3H13 (zinc finger CCCH-type containing 13)
- GRIN1 (glutamate ionotropic receptor NMDA type subunit 1)
- PRKD1 (protein kinase D1)
- HNRNPU (heterogeneous nuclear ribonucleoprotein U)
- GON4L (gon-4 like)
- STIM1 (stromal interaction molecule 1)
- CDCA2 (cell division cycle associated 2)
- CDCA7 (cell division cycle associated 7)
- CHKB (choline kinase beta)
- DSP (desmoplakin)
- IL1A (interleukin 1 alpha)
- AEBP2 (AE binding protein 2)
- KCNN2 (potassium calcium-activated channel subfamily N member 2)
- RASGRP2 (RAS guanyl releasing protein 2)
- ATRX (ATRX chromatin remodeler)
- CDR2L (cerebellar degeneration related protein 2 like)
- ATOSB (atos homolog B)
- RALA (RAS like proto-oncogene A)
- MSANTD4 (Myb/SANT DNA binding domain containing 4 with coiled-coils)
- POU5F1 (POU class 5 homeobox 1)
- SETD1A (SET domain containing 1A, histone lysine methyltransferase)
- RBM15B (RNA binding motif protein 15B)
- NELFA (negative elongation factor complex member A)
- MAP3K2 (mitogen-activated protein kinase kinase kinase 2)
- SETD2 (SET domain containing 2, histone lysine methyltransferase)
- NUMA1 (nuclear mitotic apparatus protein 1)
- CDK13 (cyclin dependent kinase 13)
- CDC25A (cell division cycle 25A)
- UBR5 (ubiquitin protein ligase E3 component n-recognin 5)
- DGAT1 (diacylglycerol O-acyltransferase 1)
- ALPK3 (alpha kinase 3)
- PIANP (PILR alpha associated neural protein)
- AURKB (aurora kinase B)
- AURKC (aurora kinase C)
- BAG6 (BAG cochaperone 6)
- KANK1 (KN motif and ankyrin repeat domains 1)
- SUN2 (Sad1 and UNC84 domain containing 2)
- SUN1 (Sad1 and UNC84 domain containing 1)
- NHS (NHS actin remodeling regulator)
- CEP170 (centrosomal protein 170)
- UBE2O (ubiquitin conjugating enzyme E2 O)
